DZIP1 (DAZ interacting zinc finger protein 1)
Homo sapiens, ChEA3 tissue library, muscle

Content: genes co-expressed with the factor in samples of this tissue

Co-expressed genes (300):
SPTLC1, DOCK1, CMTM6, PGRMC1, GLB1, POGLUT3, GOLM1, CRTAP, HEXB, VPS41, FUCA2, MOB1A, ATP6AP2, SEPTIN2, TMEM248, TXLNA, MPZL1, GPX8, STT3A, WDR11, ANKS6, SLC39A6, CDC50A, ZDHHC20, MAP4K5,
MANEA, CD164, SLC2A10, KDELR2, EXTL2, FKBP9, AP3S1, CEP164, GLT8D1, LRP11, GANAB, GNS, SLC23A2, P3H3, CPD, ALDH18A1, TWF1, DPY19L1, GNB4, MBTPS1, APP, SCRN1, GPR161, KIAA0753, FAF2,
SPRING1, ATP11C, KYAT3, TM9SF3, IFT80, SEPTIN10, SLC9D1, RAB31, CLTA, TPST1, VANGL1, PRCP, TPGS2, TRAM1, ADSS2, MARCKS, RAB34, STX2, POGLUT2, RALGPS2, CNPY4, MINPP1, ELOVL5, GPC6, LPIN2,
TMEM181, FBXO17, SLC25A43, KIRREL1, TBC1D16, MRC2, TMEM39A, TMEM263, ERLIN1, SERP1, APMAP, NEK6, LZTFL1, LAMB1, SPIN1, CTTN, SEPTIN8, FKBP14, LAMP1, SND1, TTC8, PABPC1, ARHGEF10, BBS7, UNC45A,
DPY19L3, TCFL5, DDOST, TOP1MT, TPM4, PLD2, ADAM10, TMED10, LDAH, SLC37A3, XRN2, PTPRA, KLHL9, PXDN, ARB2A, SS18, COL5A2, NAGA, COPB1, COPB2, TMED2, SACM1L, ERP44, SEC31A, EXT2,
TXNDC12, DOCK7, CYFIP1, ATP8B2, PDCD4, RRBP1, TWSG1, B3GNT9, GNG12, CHST14, CCDC74B, EVC, CHD3, SLC71A2, SSR1, ARCN1, RAB8B, WDR19, CLIP2, CDR2, SDCBP, RP2, AZI2, SV2A, MAGT1,
TBC1D5, PRKCSH, SEC61A1, EIF2AK4, SH3PXD2B, CAPN5, HPS3, RAB13, TBL2, PDIA3, TCTN3, MTHFD1L, TRIQK, COPA, GPR137B, NECAP2, SGCE, SHISA5, TMEM43, TMX3, UNC119B, APLP2, PRKCI, ERP29, ERGIC3,
GOLPH3, RAB23, MTCL3, ASIC1, PTK7, IFT52, IKBIP, AIDA, HSPA13, TULP3, LMAN1, VPS4B, FEZ1, TM9SF2, BASP1, PTPN9, TSPAN5, FAM114A1, CNN3, MAN1B1, TP53, CALU, SLC39A9, DCTD, TM9SF1,
SOAT1, DSE, EXT1, ELMOD2, PSEN1, SLC71A1, BCAT1, SLC35B3, COL1A2, PRRC1, SCPEP1, FKBP10, PDIA6, C5orf15, CERS2, C6orf120, IFT140, NXT2, SEC63, FSTL1, SGPP1, PGD, TKT, ERI1, ATP6V1A,
CAPZA1, FNDC3A, GLIPR2, TBC1D9, PAPSS1, RCC2, ZDHHC9, AP3B1, ATRN, SH3BGRL, BTG3, VAT1, LRRCC1, ZMPSTE24, ODF2, WDFY1, RBBP9, RPN2, PIGK, SNX30, ACAP2, TSHZ3, P3H1, TSNAXIP1, SSR2,
PARP4, PIP4K2A, JOSD1, SEC24D, TGOLN2, MAN2B1, TRIP6, MAN2B2, TMEM183A, DAP, CORO1B, SPATA18, GNL1, HACD3, CTBS, C4orf46, KIF3B, PGM3, GGH, AK8, TLCD3A, ZFP69, NLGN2, FKTN, TMED7,
SMIM15, GNAI3, RAP1GDS1, FCHSD1, ADAM9, ADPGK, GLMP, POFUT2, SNX7, CD276, NADK, PPIB, SLC39A1, CLMP, SEPTIN11, SEC22C, TMEM87B, HS2ST1, CDH24, KCTD3, MYO6, SPART, MOXD1, EMILIN1, KDSR
